Organism: Homo sapiens
Source: MSigDB 2026.2.Hs, Human Phenotype Ontology

Members (194):
ADAR, ADD3, ADGRG1, AFG2B, AHDC1, ALDH3A2, ALS2, ANKLE2, AP4E1, AP4M1, AP4S1, APC2, ARSA, ARX, ASNS, ATP13A2, ATP5F1A, ATP6V0A1, ATP8A2, AUH, AUTS2, BCL11B, CA8, CACNA1D, CACNA1E,
CAMK2B, CCT3, CD109, CDC40, CHD8, CIC, CLIC2, CLN8, CNTNAP2, COASY, COG2, COL4A2, COLGALT1, CPLX1, CPSF3, CRNKL1, CSF1R, CTNNA2, CYB5A, CYB5R3, DCC, DCX, DEGS1, DENND5A, DNAL4,
DNASE1L3, DPH5, DTYMK, DYNC1H1, ELOVL4, EPG5, EXOC2, FBXW11, FDXR, FEM1B, FILIP1, FUCA1, GABRA1, GABRA2, GLB1, GLYCTK, GNB1, GOT2, GP1BA, GP1BB, GRIA4, GRIN1, GSX2, GTF3C3, H4C5,
HIVEP2, HMGCL, HPGD, HSD17B10, IBA57, IDH1, IDH2, IDUA, IFIH1, IREB2, ITGA2, ITGA2B, ITGB3, ITPR1, KANK1, KARS1, KCNC2, KIF2A, KIF5C, LIAS, LRRC7, LSM11, MCCC1, MCCC2, MCOLN1,
MECP2, MED23, MINPP1, MOCS1, MOCS2, MRPS22, MSL2, MTFMT, NALCN, NAXD, NDE1, NDUFAF4, NDUFAF5, NFU1, NRCAM, NSRP1, NTN1, OSTM1, OTUD6B, PCBD1, PCDH12, PDHA1, PDHX, PET100, PHGDH,
PI4KA, PIGA, PLA2G6, PNP, PPFIBP1, PPIL1, PRDM13, PRDM8, PRNP, PROC, PSMC1, RAB18, RAD51, RANBP2, RBM10, RNASEH2A, RNASEH2B, RNASEH2C, RNF125, RNU4-2, RNU7-1, RPS6KC1, SAMHD1, SCN2A, SCN3A,
SCN4A, SDHAF1, SEC31A, SEPSECS, SHMT2, SHQ1, SIX6, SLC16A2, SLC19A3, SLC1A4, SLC32A1, SLC5A6, SLC6A3, SLCO2A1, SLITRK2, SMARCB1, SOX10, SOX2, SPOUT1, SPR, SPTAN1, SPTBN1, SRPX2, STXBP1, SYNJ1,
SYT1, TANGO2, TBC1D20, TBCE, TMX2, TREX1, TUBA1A, TUBB2B, TUBB3, TUBG1, UGGT1, UNC13A, VLDLR, VPS53, WARS2, WDR45B, WDR73, WDR81, YIF1B

Gene set: HP_CEREBRAL_PALSY
Cerebral palsy. Cerebral palsy describes a group of permanent disorders of the development of movement and posture, causing activity limitation, that are attributed to nonprogressive disturbances that occurred in the developing fetal or infant brain. The motor disorders of cerebral palsy are often accompanied by disturbances of sensation, perception, cognition, communication, and behavior, by epilepsy, and by secondary musculoskeletal problems. [https://orcid.org/0009-0006-4530-3154]
Exact source: HP:0100021
